Organism: Homo sapiens
Source: GenCC gene-disease validity submissions

Genes (2):
- ELP4 (elongator acetyltransferase complex subunit 4): limited (autosomal dominant, Labcorp Genetics (formerly Invitae)) PMID:17679951 PMID:24290376
- PAX6 (paired box 6): strong (autosomal dominant, Genomics England PanelApp) PMID:11553050 PMID:11826019; strong (autosomal dominant, Labcorp Genetics (formerly Invitae)) PMID:1684639 PMID:12634864; definitive (autosomal dominant, G2P) PMID:7668281 PMID:9931324

Disease: aniridia 1
Identifier: MONDO:0024507
